Organism: Canis lupus familiaris
Source: Gene Ontology annotations
Aspect: molecular function
Evidence codes: IBA biological aspect of ancestor; IEA electronic annotation

Genes annotated directly (1):
- METTL16 (methyltransferase 16, RNA N6-adenosine): enables, IBA; IEA

GO term: U6 snRNA (adenine(43)-N6)-methyltransferase activity
Catalysis of the reaction: adenosine in U6 snRNA + S-adenosyl-L-methionine = H+ + N(6)-methyladenosine in U6 snRNA + S-adenosyl-L-homocysteine.
Identifier: GO:0120048
Synonyms: U6 snRNA m(6)A methyltransferase activity
Parent terms: is a snRNA methyltransferase activity
